# BLNK

Organism: Homo sapiens
Source: Harmonizome dataset Pathway Commons Protein-Protein Interactions
Set type: interacting protein
Association: protein-protein associations from low-throughput or high-throughput protein-protein interaction data
Measurement: association by data aggregation

B-cell linker. This gene encodes a cytoplasmic linker or adaptor protein that plays a critical role in B cell development. This protein bridges B cell receptor-associated kinase activation with downstream signaling pathways, thereby affecting various biological functions. The phosphorylation of five tyrosine residues is necessary for this protein to nucleate distinct signaling effectors following B cell receptor activation. Mutations in this gene cause hypoglobulinemia and absent B cells, a disease in which the pro- to pre-B-cell transition is developmentally blocked. Deficiency in this protein has also been shown in some cases of pre-B acute lymphoblastic leukemia. Alternatively spliced transcript variants have been found for this gene. [provided by RefSeq, May 2012] (NCBI Entrez Gene Database, 29760)

Genes (73):
- PIK3R1 (phosphoinositide-3-kinase regulatory subunit 1)
- PLCG2 (phospholipase C gamma 2)
- ITPR3 (inositol 1,4,5-trisphosphate receptor type 3)
- AIFM1 (apoptosis inducing factor mitochondria associated 1)
- TLN1 (talin 1)
- DOK3 (docking protein 3)
- E2F1 (E2F transcription factor 1)
- IGHM (immunoglobulin heavy constant mu)
- MAP4K1 (mitogen-activated protein kinase kinase kinase kinase 1)
- CRK (CRK proto-oncogene, adaptor protein)
- MAP2K4 (mitogen-activated protein kinase kinase 4)
- SHC1 (SHC adaptor protein 1)
- CAPZA2 (capping actin protein of muscle Z-line subunit alpha 2)
- IGKC (immunoglobulin kappa constant)
- ITK (IL2 inducible T cell kinase)
- CBL (Cbl proto-oncogene)
- ITPR2 (inositol 1,4,5-trisphosphate receptor type 2)
- CAPZA1 (capping actin protein of muscle Z-line subunit alpha 1)
- HSPH1 (heat shock protein family H (Hsp110) member 1)
- CD79B (CD79b molecule)
- WDR81 (WD repeat domain 81)
- BTK (Bruton tyrosine kinase)
- PLCG1 (phospholipase C gamma 1)
- PPP2R2C (protein phosphatase 2 regulatory subunit Bgamma)
- PIK3CD (phosphatidylinositol-4,5-bisphosphate 3-kinase catalytic subunit delta)
- IGLC2 (immunoglobulin lambda constant 2)
- IBTK (inhibitor of Bruton tyrosine kinase)
- CMTM3 (CKLF like MARVEL transmembrane domain containing 3)
- GRB2 (growth factor receptor bound protein 2)
- NRAS (NRAS proto-oncogene, GTPase)
- SYK (spleen associated tyrosine kinase)
- LYN (LYN proto-oncogene, Src family tyrosine kinase)
- HSPA4 (heat shock protein family A (Hsp70) member 4)
- MYBPC3 (myosin binding protein C3)
- SH3KBP1 (SH3 domain containing kinase binding protein 1)
- BCAR1 (BCAR1 scaffold protein, Cas family member)
- CD2AP (CD2 associated protein)
- CD79A (CD79a molecule)
- GAB1 (GRB2 associated binding protein 1)
- PTPN6 (protein tyrosine phosphatase non-receptor type 6)
- CD19 (CD19 molecule)
- NCK1 (NCK adaptor protein 1)
- CD72 (CD72 molecule)
- HRAS (HRas proto-oncogene, GTPase)
- DAPP1 (dual adaptor of phosphotyrosine and 3-phosphoinositides 1)
- VAV3 (vav guanine nucleotide exchange factor 3)
- IGLC6 (immunoglobulin lambda constant 6)
- VAV2 (vav guanine nucleotide exchange factor 2)
- AR (androgen receptor)
- SOS1 (SOS Ras/Rac guanine nucleotide exchange factor 1)
- IGLC3 (immunoglobulin lambda constant 3 (Kern-Oz+ marker))
- MAPK1 (mitogen-activated protein kinase 1)
- VAV1 (vav guanine nucleotide exchange factor 1)
- LCP2 (lymphocyte cytosolic protein 2)
- RAC2 (Rac family small GTPase 2)
- IGKV1-5 (immunoglobulin kappa variable 1-5)
- CAPZB (capping actin protein of muscle Z-line subunit beta)
- TAF1 (TATA-box binding protein associated factor 1)
- RAC1 (Rac family small GTPase 1)
- ERBB2 (erb-b2 receptor tyrosine kinase 2)
- LAT2 (linker for activation of T cells family member 2)
- KIT (KIT proto-oncogene, receptor tyrosine kinase)
- PIK3AP1 (phosphoinositide-3-kinase adaptor protein 1)
- IGHD (immunoglobulin heavy constant delta)
- CLEC17A (C-type lectin domain containing 17A)
- SH3BP5 (SH3 domain binding protein 5)
- IGKV4-1 (immunoglobulin kappa variable 4-1)
- CRKL (CRK like proto-oncogene, adaptor protein)
- NCK2 (NCK adaptor protein 2)
- ITPR1 (inositol 1,4,5-trisphosphate receptor type 1)
- CBLB (Cbl proto-oncogene B)
- GRAP2 (GRB2 related adaptor protein 2)
- IGLC1 (immunoglobulin lambda constant 1)

Link: http://www.ncbi.nlm.nih.gov/gene/29760
